positive regulation of hepatic stellate cell activation (GO:2000491)
Homo sapiens, miEAA, GO Annotations indirect mature

microRNAs (22):
- hsa-miR-125b-5p
- hsa-miR-4744
- hsa-miR-4733-5p
- hsa-miR-520f-5p
- hsa-miR-4429
- hsa-miR-4654
- hsa-miR-186-3p
- hsa-miR-4769-5p
- hsa-miR-1301-5p
- hsa-miR-450b-3p
- hsa-miR-6766-5p
- hsa-miR-320c
- hsa-miR-193b-3p
- hsa-miR-638
- hsa-miR-320b
- hsa-miR-769-3p
- hsa-miR-320a-3p
- hsa-miR-4713-3p
- hsa-miR-320d
- hsa-miR-4509
- hsa-miR-6756-5p
- hsa-miR-6502-5p
